Organism: Caenorhabditis elegans
Source: Alliance of Genome Resources disease annotations
Evidence codes: IEA electronic annotation; IMP mutant phenotype

Associated genes (1):
- unc-68 (Ryanodine receptor): implicated, IMP (knu825) PMID:32174957; IMP (knu828) PMID:32174957; IMP (knu822) PMID:32174957; 4 more | implicated via orthology, IEA based on RYR1 (Hsa); IEA based on Ryr1 (Mmu)

Disease: congenital myopathy 1A
A congenital myopathy that is characterized by muscle weakness primarily affecting the proximal muscles of the lower limbs beginning in infancy or early childhood, although later onset of symptoms has been reported and that has material basis in heterozygous mutation in the ryanodine receptor-1 gene (RYR1) on chromosome 19q13. Heterozygous mutation in the RYR1 gene also causes susceptibility to malignant hyperthermia-1 (MHS1), patients with CMYP1A are at risk for MHS. Biallelic mutations in the RYR1 gene cause autosomal recessive CMYP1B, which shows overlapping features, but is typically more severe.
Identifier: DOID:3529
Synonyms: autosomal dominant congenital myopathy 1A; CCD; CCO; central core disease; central core disease of muscle; central core diseases
Parent terms: is a autosomal dominant disease; is a autosomal recessive disease; is a congenital myopathy
